Compound: carmustine
Species: Homo sapiens
Database: DSigDB
Evidence: ChEMBL activity

Targets (6):
- ALDH1A1 (aldehyde dehydrogenase 1 family member A1): Potency 3162.3 nM
- CYP1A2 (cytochrome P450 family 1 subfamily A member 2)
- CYP2C19 (cytochrome P450 family 2 subfamily C member 19)
- CYP2C9 (cytochrome P450 family 2 subfamily C member 9)
- CYP2D6 (cytochrome P450 family 2 subfamily D member 6 (gene/pseudogene))
- CYP3A4 (cytochrome P450 family 3 subfamily A member 4)
